abnormal scala tympani morphology
Mus musculus, Mouse Genome Informatics, Mammalian Phenotype annotations of single-gene genotypes

any structural anomaly of the division of the spiral canal of the cochlea lying on the basal side of the spiral lamina

Identifier: MP:0003167
Parent terms: is a abnormal cochlea morphology
Child terms with annotated genes: small scala tympani (4)

Genes whose perturbation gives this phenotype (2):
- Phex (phosphate regulating endopeptidase homolog, X-linked): Phex<Hyp-2J>/Y PMID:15029877; Phex<Hyp-Duk>/Y PMID:15029877
- Pou3f4 (POU domain, class 3, transcription factor 4): Pou3f4<tm1Cren>/Y PMID:10407036

Further genes annotated to more specific terms (3):
- hml
- Atp6v1b1 (ATPase, H+ transporting, lysosomal V1 subunit B1)
- Slc26a4 (solute carrier family 26, member 4)
